Organism: Rattus norvegicus
Source: Gene Ontology annotations
Aspect: biological process
Evidence codes: IDA direct assay; IEA electronic annotation; IMP mutant phenotype; ISO sequence orthology; ISS sequence or structural similarity

Genes annotated directly (12):
- Pnpt1 (polyribonucleotide nucleotidyltransferase 1): involved in, IDA PMID:737213; IEA; ISO
- Cnot7 (CCR4-NOT transcription complex, subunit 7): involved in, ISO
- Zc3hav1 (zinc finger CCCH-type containing, antiviral 1): involved in, IDA PMID:17185417; ISO
- Zc3h12a (zinc finger CCCH type containing 12A): involved in, ISS; IEA; ISO
- Tcea1 (transcription elongation factor A1): involved in, IDA PMID:16046193
- Mettl3 (methyltransferase 3, N6-adenosine-methyltransferase complex catalytic subunit): involved in, ISO
- Khsrp (KH-type splicing regulatory protein): involved in, ISS; ISO
- Cnot8 (CCR4-NOT transcription complex, subunit 8): involved in, ISO
- Hnrnpr (heterogeneous nuclear ribonucleoprotein R): involved in, IMP PMID:15798208
- Prr5l (proline rich 5 like): involved in, ISS; ISO
- Gtpbp1 (GTP binding protein 1): involved in, IDA PMID:21515746
- Zfp36 (zinc finger protein 36): involved in, ISS; ISO

Genes annotated directly: involved in, IEA; ISO (5):
Cnot1 Mov10 Rc3h1 Ttc5 Upf1

Genes annotated directly: involved in, IEA (4):
- Mettl16 (methyltransferase 16, RNA N6-adenosine)
- Mir7578 (microRNA 7578)
- Zfp36l1 (zinc finger protein 36, C3H type-like 1)
- Zfp36l2 (zinc finger protein 36, C3H type-like 2)

Further genes annotated to more specific terms (164):
Ago2, Ago3, Alkbh5, Btg2, C5h1orf94, Celf1, Cnot2, Cnot3, Cnot6, Cnot6l, Cnot9, Cpeb3, Dcp1a, Dcp1b, Dcp2, Dcps, Dhx36, Dis3l2, Dnd1, Eif4enif1, Elavl1, Fto, Fxr1, Fxr2, Gigyf2,
Gtsf1, Helz, Hnrnpd, Mettl14, Mir1, Mir100, Mir106a, Mir106b, Mir125a, Mir125b1, Mir125b2, Mir128-1, Mir128-2, Mir130a, Mir130b, Mir133a1, Mir135b, Mir137, Mir140, Mir142, Mir144, Mir145, Mir146a, Mir151, Mir17,
Mir181a-1, Mir181a2, Mir181b1, Mir181b2, Mir181c, Mir181d, Mir185, Mir18a, Mir190b, Mir191, Mir192, Mir193a, Mir195, Mir196a1, Mir196a2, Mir196b, Mir196b-2, Mir19a, Mir19b1, Mir19b2, Mir1a-1, Mir200b, Mir200c, Mir204, Mir206,
Mir20a, Mir20b, Mir210, Mir211, Mir212, Mir214, Mir223, Mir23a, Mir24-1, Mir24-2, Mir26b, Mir27a, Mir27b, Mir29b-3, Mir29b1, Mir29b2, Mir30b, Mir320a, Mir322, Mir322-2, Mir326, Mir337, Mir340, Mir340-2, Mir342,
Mir34b, Mir350, Mir350-2, Mir3582, Mir365b, Mir423, Mir451a, Mir497, Mir544, Mir665, Mir708, Mir9-1, Mir9-2, Mir9-3, Mir93, Mir96, Mir98, Mirlet7a-2, Mirlet7a1, Mirlet7b, Mirlet7c-1, Mirlet7c-2, Mlh1, Nanos1, Nanos2,
Nanos3, Noct, Nynrin, Pabpc1, Pabpn1l, Pan2, Pan3, Parn, Patl1, Patl2, Pde12, Piwil1, Piwil2, Piwil4, Plekhn1, Pnldc1, Pum1, Qki, Rbm24, Rc3h2, Rida, Rock1, Rock2, Samd4a, Tardbp,
Tnrc6a, Tnrc6b, Tnrc6c, Tob1, Trim71, Tut1, Tut4, Tut7, Ythdf1, Ythdf2, Ythdf3, Zc3h12b, Zc3h12d, Zfp36l3

GO term: positive regulation of mRNA catabolic process
Any process that increases the rate, frequency, or extent of a mRNA catabolic process, the chemical reactions and pathways resulting in the breakdown of RNA, ribonucleic acid, one of the two main type of nucleic acid, consisting of a long, unbranched macromolecule formed from ribonucleotides joined in 3',5'-phosphodiester linkage.
Identifier: GO:0061014
Parent terms: is a positive regulation of catabolic process; is a regulation of mRNA catabolic process; is a positive regulation of mRNA metabolic process
Regulates: positively regulates mRNA catabolic process
Child terms with annotated genes: positive regulation of nuclear-transcribed mRNA poly(A) tail shortening (12); mRNA destabilization (171); positive regulation of nuclear-transcribed mRNA catabolic process, deadenylation-dependent decay (13); positive regulation of deadenylation-independent decapping of nuclear-transcribed mRNA (1); negative regulation of 3'-UTR-mediated mRNA stabilization (3)
